Organism: Homo sapiens
Source: Enrichr library Rare Diseases AutoRIF ARCHS4 Predictions
Set type: genes associated with a disease
Resource: https://amp.pharm.mssm.edu/geneshot/

Genes (200):
CHPF ACE2 LOX GUCY2C CREB3L1 OAT EVC ADAMTSL1 PRR15L KDELR2 VIM CREB3L3 PCOLCE PARVA CPO BTNL3 GAS6 MYO1D PLCB3 TIMP2 C17orf78 CAVIN1 TWIST2 KHK CKAP4
ENPEP ITLN2 KIRREL1 MUC17 ACTN1 ATP8B1 SH3BP4 RRBP1 TPM2 APOBEC1 SLC23A1 PMP22 MYOF ACE ALDOB RAI14 SCARF2 COL12A1 HHLA2 PTTG1IP SLC13A2 SEPTIN10 IGFBP6 SLC15A1 CES2
PXDN LOXL2 VASN TWF1 AFAP1 COL6A3 AOC1 TNFRSF12A LMNA EXT1 PTK7 DAP COL6A1 SURF4 FSTL1 RAB11FIP5 DEFA6 ADGRA2 ARCN1 FBN1 CLCA1 IRS1 MRC2 MRGPRF CUBN
SEC24D KDELR3 FRMD6 DPEP1 SHC1 CTNND1 TEAD1 CD151 CAV1 ANPEP SLC10A2 MEP1B COL5A1 ADAM9 FAM114A1 PPIC OSMR SLC6A19 MALL TAX1BP3 DDR2 GNG12 MTTP PDGFRB MALRD1
TWSG1 HDLBP TMIGD1 SLC39A5 MMP14 C11orf24 NIBAN2 TGFB1I1 MGAT4B APOA4 PCDHGB5 CYBRD1 LTBP1 MOGAT2 ENTPD8 YAP1 XPNPEP2 LAMB2 PLOD1 CAPN2 MISP CD248 SI TUBB6 CALU
MYO1A TRNP1 CDHR5 COL6A2 KANK2 STC2 FKBP9 SYDE1 LAMC1 NHERF4 EHD2 LAMB1 SEC61A1 BDNF EMILIN1 CHP2 UGT2A3 FN1 NT5E MMP2 DEFA5 HNF4G SERPINH1 TBX2 BDKRB2
COL1A1 AMN GBA3 FKBP10 FAM3B CREB3L2 GNA11 TRAM2 MEP1A GUCA2A WNT5B NID2 EFEMP2 LIMA1 ANXA5 PTPRK SLC5A9 NID1 CRIM1 TPM4 IGFBP4 RBP2 VEGFC ACTN4 FABP6
ITGB1 SLC39A7 PLS1 CLRN3 RHOC CTNNA1 CDHR2 LGALS1 PRAP1 COL5A2 LAYN CLIC4 NR1H4 GUCA2B TM4SF20 LOXL1 SLC5A12 NBL1 FOXL1 SLC5A1 MXRA8 KDELR1 MYO1C FABP2 DPP4

Gene set: Uniparental disomy of chromosome 11
